Microcephaly with Simplified Gyral Pattern
Rattus norvegicus, Rat Genome Database disease ontology annotations

Identifier: DOID:9007097
Parent terms: is a microcephaly
Evidence codes: ISO sequence orthology

Genes annotated directly (8):
- Abcc9 (ATP binding cassette subfamily C member 9): ISO from ClinVar
- Adgrv1 (adhesion G protein-coupled receptor V1): ISO from ClinVar PMID:25741868
- Aspm (assembly factor for spindle microtubules): ISO from ClinVar PMID:25741868
- Cdh4 (cadherin 4): ISO from ClinVar PMID:29706646
- Ctcf (CCCTC-binding factor): ISO from ClinVar PMID:25741868
- Reln (reelin): ISO from ClinVar
- Sptan1 (spectrin, alpha, non-erythrocytic 1): ISO from ClinVar PMID:25741868
- Tuba1a (tubulin, alpha 1A): ISO from ClinVar PMID:25741868
